Organism: Homo sapiens
Source: Harmonizome dataset Reactome Pathways 2024
Set type: pathway
Association: protein-pathway associations from curated pathways
Measurement: association by literature curation

Genes (63):
- ACAA1 (acetyl-CoA acyltransferase 1)
- ACOT2 (acyl-CoA thioesterase 2)
- ACOT4 (acyl-CoA thioesterase 4)
- ACOT8 (acyl-CoA thioesterase 8)
- ACOX1 (acyl-CoA oxidase 1)
- ACOX2 (acyl-CoA oxidase 2)
- ACOX3 (acyl-CoA oxidase 3, pristanoyl)
- AGPS (alkylglycerone phosphate synthase)
- AGXT (alanine--glyoxylate aminotransferase)
- AMACR (alpha-methylacyl-CoA racemase)
- BAAT (bile acid-CoA:amino acid N-acyltransferase)
- CAT (catalase)
- CRAT (carnitine O-acetyltransferase)
- CROT (carnitine O-octanoyltransferase)
- DAO (D-amino acid oxidase)
- DDO (D-aspartate oxidase)
- DECR2 (2,4-dienoyl-CoA reductase 2)
- DHRS4 (dehydrogenase/reductase 4)
- ECH1 (enoyl-CoA hydratase 1)
- ECI2 (enoyl-CoA delta isomerase 2)
- EHHADH (enoyl-CoA hydratase and 3-hydroxyacyl CoA dehydrogenase)
- EPHX2 (epoxide hydrolase 2)
- GNPAT (glyceronephosphate O-acyltransferase)
- GSTK1 (glutathione S-transferase kappa 1)
- HACL1 (2-hydroxyacyl-CoA lyase 1)
- HAO1 (hydroxyacid oxidase 1)
- HAO2 (hydroxyacid oxidase 2)
- HMGCL (3-hydroxy-3-methylglutaryl-CoA lyase)
- HSD17B4 (hydroxysteroid 17-beta dehydrogenase 4)
- IDE (insulin degrading enzyme)
- IDH1 (isocitrate dehydrogenase (NADP(+)) 1)
- LONP2 (lon peptidase 2, peroxisomal)
- MLYCD (malonyl-CoA decarboxylase)
- MPV17 (mitochondrial inner membrane protein MPV17)
- NOS2 (nitric oxide synthase 2)
- NUDT19 (nudix hydrolase 19)
- NUDT7 (nudix hydrolase 7)
- PAOX (polyamine oxidase)
- PECR (peroxisomal trans-2-enoyl-CoA reductase)
- PEX1 (peroxisomal biogenesis factor 1)
- PEX10 (peroxisomal biogenesis factor 10)
- PEX12 (peroxisomal biogenesis factor 12)
- PEX13 (peroxisomal biogenesis factor 13)
- PEX14 (peroxisomal biogenesis factor 14)
- PEX2 (peroxisomal biogenesis factor 2)
- PEX26 (peroxisomal biogenesis factor 26)
- PEX5 (peroxisomal biogenesis factor 5)
- PEX6 (peroxisomal biogenesis factor 6)
- PEX7 (peroxisomal biogenesis factor 7)
- PHYH (phytanoyl-CoA 2-hydroxylase)
- PIPOX (pipecolic acid and sarcosine oxidase)
- RPS27A (ribosomal protein S27a)
- SCP2 (sterol carrier protein 2)
- SLC27A2 (solute carrier family 27 member 2)
- TYSND1 (trypsin like peroxisomal matrix peptidase 1)
- UBA52 (ubiquitin A-52 residue ribosomal protein fusion product 1)
- UBB (ubiquitin B)
- UBC (ubiquitin C)
- UBE2D1 (ubiquitin conjugating enzyme E2 D1)
- UBE2D2 (ubiquitin conjugating enzyme E2 D2)
- UBE2D3 (ubiquitin conjugating enzyme E2 D3)
- USP9X (ubiquitin specific peptidase 9 X-linked)
- ZFAND6 (zinc finger AN1-type containing 6)

Set: Peroxisomal protein import
Link: https://reactome.org/PathwayBrowser/#/R-HSA-9033241
